HEYL (Homo sapiens): relations recorded in MSigDB transcription factor motif sets

HEYL has its expression controlled by MYOD1; MYOG; STAT3; TCF3.